gene expression
Xenopus laevis, Gene Ontology annotations

The process in which a gene's sequence is converted into a mature gene product (protein or RNA). This includes the production of an RNA transcript and its processing, as well as translation and maturation for protein-coding genes.

Identifier: GO:0010467
Parent terms: is a macromolecule biosynthetic process
Child terms with annotated genes: cytokine production (1); production of molecular mediator of immune response (16); DNA-templated transcription (206); RNA processing (458); mRNA export from nucleus (16); protein maturation (187); mitochondrial gene expression (23); protein biosynthetic process (329)
Aspect: biological process
Further genes annotated only to more specific terms: 1188
Evidence codes: IEA electronic annotation

Genes annotated directly: acts upstream of or within, IEA (15):
iws1.L, gtf2b.S, iws1.S, nfat5.L, rbm14.L, celf3.S, dalrd3.L, celf3.L, rbm14.S, dis3l.L, nfat5.S, rbm4.L, gtf2b.L, exosc4.S, rars2.S
